Organism: Homo sapiens
Source: miEAA, miRPathDB GO Biological process mature

microRNAs (3):
hsa-miR-218-5p hsa-miR-621 hsa-miR-1179

microRNA set: positive regulation of cellular response to drug
